Relations of Homo sapiens LDLRAD3 in curated interaction databases, through Pathway Commons

LDLRAD3 interacts with ELAVL1 (BioGRID) [PMID 19322201]; ITCH (BioGRID) [PMID 26854353]; NEDD4 (IntAct/BioGRID) [PMID 35044719]; NXF1 (BioGRID) [PMID 22658674]; WWP1 (BioGRID) [PMID 33961781].